microRNA set: GO0042605 peptide antigen binding
Species: Mus musculus
Database: miEAA, miRWalk GO mature

microRNAs (8):
- mmu-miR-324-3p
- mmu-miR-9-5p
- mmu-miR-362-5p
- mmu-miR-17-5p
- mmu-miR-340-5p
- mmu-miR-149-5p
- mmu-miR-19b-3p
- mmu-miR-758-3p
